Organism: Drosophila melanogaster
Source: GTRD 18.06
Method: at least one ChIP-seq meta-cluster of the factor in the promoter, -1000 to +100 bp from the transcription start site

Bound genes (13):
- Sytbeta (Synaptotagmin beta)
- beat-VII (beaten path VII)
- unc79 (uncoordinated 79)
- CG4496 (uncharacterized protein)
- CG14024 (uncharacterized protein)
- IFT43 (Intraflagellar transport 43)
- CG2875 (uncharacterized protein)
- 7B2 (7B2)
- PICK1 (Protein interacting with C kinase 1)
- Con (Connectin)
- bma (black match)
- AstA-R1 (Allatostatin A receptor 1)
- Fife (fife)

Factor: scrt (scratch)
